# DIETARY FAT LIKING

Organism: Homo sapiens
Source: Enrichr library GWAS Catalog 2025
Set type: genes mapped to variants associated with a trait
Resource: https://www.ebi.ac.uk/gwas

Genes (11):
- RIMS2 (regulating synaptic membrane exocytosis 2)
- VWC2L (von Willebrand factor C domain containing 2 like)
- SYT9 (synaptotagmin 9)
- ZNF729 (zinc finger protein 729)
- MCTP1 (multiple C2 and transmembrane domain containing 1)
- MLLT3 (MLLT3 super elongation complex subunit)
- CLEC11A (C-type lectin domain containing 11A)
- GRIN2B (glutamate ionotropic receptor NMDA type subunit 2B)
- LRP1B (LDL receptor related protein 1B)
- RAPGEF2 (Rap guanine nucleotide exchange factor 2)
- GLI3 (GLI family zinc finger 3)
